Organism: Homo sapiens
Source: miEAA, miRWalk GO mature

microRNAs (24):
hsa-miR-1-3p hsa-miR-124-3p hsa-miR-125a-5p hsa-miR-125b-5p hsa-miR-17-5p hsa-miR-181d-5p hsa-miR-186-5p hsa-miR-193b-3p hsa-miR-196a-5p hsa-miR-26a-5p hsa-miR-324-5p hsa-miR-331-3p hsa-miR-335-5p hsa-miR-34a-5p hsa-miR-361-5p hsa-miR-484 hsa-miR-589-5p hsa-miR-615-3p hsa-miR-671-5p hsa-miR-877-3p hsa-miR-92a-3p hsa-miR-92b-3p hsa-miR-93-5p hsa-miR-96-5p

microRNA set: GO0006110 regulation of glycolysis
